Metabolic Syndrome X
Homo sapiens, Harmonizome dataset DisGeNET Gene-Disease Associations

OMIM mapping confirmed by DO. [SN]. (Human Disease Ontology, DOID_14221)

Link: https://www.disgenet.org/browser/0/1/0/C0524620
Set type: disease
Association: gene-disease associations curated from genetic association studies
Measurement: genetic association by data aggregation from genome-wide association and other genetic association studies

Genes (1054):
GPBAR1, APOM, MIF, CANX, ADIPOR2, CHPT1, TTLL5, ACSL1, MYO16, RREB1, IL10, MET, TIMP1, CA10, IGFBP2, AGTR2, KCNJ5, ACADVL, RARRES2, GALP, WNK1, SH3BP4, NARS1, NR1H2, HSPA14,
CNTN3, INSIG1, FFAR1, G6PC2, RAG1, CCND1, UGT1A4, COMT, ESR2, MKRN1, MTHFR, GPX3, PDLIM5, APOE, ZBTB16, GPI, RETSAT, TLR5, SAT1, PIK3R4, HSPA5, HSPG2, CRY1, SRD5A2, ESR1,
GRN, MYDGF, NPEPPS, APOL6, SPATA31H1, VEGFB, POU6F2, BSG, IRS2, LIPC, ACR, BHLHE40, SLC14A2, CYP17A1, SULT1E1, F2, TNMD, ACACB, PIK3CA, CBLN2, PIK3R3, CYP3A5, SPINK1, CYP24A1, VPS51,
CHI3L1, CST3, IL1B, ADIPOQ, ADAM28, EGFR, CALCR, ANGPTL8, ITM2B, PIK3CB, FBXO8, HPGDS, NDUFS3, MLXIPL, MED13, VWF, STIM1, SESN2, SST, CCL11, PPIG, FST, GIP, NLRP3, TFAM,
FOSL1, TOMM40, TRPM5, CLPP, TRIB3, ACE2, P2RX7, DRD1, CCL4L1, ERFE, STEAP4, PDE4A, IL6R, JAK3, SLC22A12, HMOX1, CFB, SCG3, CUL4B, ENHO, PC, CLCA2, CYP3A4, PRKAR1A, ACACA,
UGT1A6, SLC2A4, ADRA2A, FUNDC1, IFNA13, RET, ENPP1, ADCY5, PRDX4, PLA2G4A, NFATC3, LMNA, SIDT2, ADAM19, ITGB4, MTNR1B, FOLR1, STX2, IGF1R, ABCC8, KLHL1, TAS2R38, UBE2O, XRCC4, TXNIP,
ANGPT2, PCYT1A, MMP1, SLC27A6, AR, PLA2G6, BRD2, IL32, HLA-DRB1, IRF1, CMKLR1, GORASP1, CYBA, SCD, NR3C2, TPD52, TNFRSF1A, SLC2A9, PRKCA, CDH13, BMI1, POLR2D, ANGPTL3, PPP1CA, SYCE1L,
UTS2R, ANK2, LEP, FGR, CPOX, ADAMTS18, CASP12, SLC2A5, TGFBR1, ACVR1C, HSPB8, TP53INP1, POMC, AKT1, CHGA, HSPB3, KL, SLCO6A1, CAMK2B, TNFRSF11B, APLN, MFAP1, LTA4H, CDAN1, NFE2L2,
ABCB1, HNF4A, GSS, BAX, MT-CYB, AGER, LRP1, STAT3, DHODH, HMGCR, CREG1, FABP1, ADA, INPPL1, TNFSF14, PRLH, CPT1A, PECAM1, CXADR, CADM2, GAL, DDIT3, ZNF98, NR1I3, ARR3,
F2R, OCLN, SERPINF2, TFEB, IRAK3, FADS1, MT-ATP6, COL11A2, STRA6, MCAT, FLT1, ZFP36, ATP12A, PROS1, UBE2E2, CRAT, GCNT2, SHBG, GDF5, CD38, SPTBN1, MAX, GLRX2, DNMT1, GJA8,
EDC4, CASR, UCP1, CDC42, GDF2, RAPGEF5, ABCG1, GSTT1, REG1A, CD68, SERPINF1, ACP1, PLCB1, GGT1, UGT1A3, MYLIP, THRSP, FSTL3, HSD11B2, FADD, GC, ROM1, IL4, HGF, PTGS2,
CXCL5, CTSC, LOC102723407, EDN1, LBP, SMAD3, TPM1, IRS1, MARK4, HCRT, APP, CXCR6, PPP1R13B, MEFV, PDIA4, UGT1A10, NUSAP1, LNPK, IL1RN, NQO1, ARV1, ALAS2, ARSB, OSM, FOSL2,
UGT1A9, TLR4, IL1A, LUM, GPR119, F5, LPIN1, CD14, PTPN1, LGALS3, SPAG8, BEST1, RENBP, FLAD1, AHSG, PTEN, AHR, KCNJ13, CXCL16, NAMPT, ATF4, STS, PPARGC1B, SPRED2, ANGPT1,
ERBB4, GPX1, ADIPOR1, PPIB, PLTP, PKM, NOS2, G6PD, ERN1, JUN, SFRP1, ABHD6, SLC25A37, FAT1, AGTR1, SLC3A1, ACHE, KEAP1, BTN2A1, MYD88, CASP3, PPID, SLC27A1, SREBF2, BRAP,
ADM, SELPLG, HSPD1, PYCARD, LYZ, GNAS, RAC1, CUL7, NOD1, FAAH, PNPLA3, KNG1, CTBP1, NGF, ARHGEF12, CYP46A1, COX8A, CDH18, CNTN2, PDE3B, FOLH1, PPARA, INTU, SMAD2, UGT1A5,
SSB, FBRS, NR1D2, IRF2BP2, ABCG5, HNF1B, SOCS3, AKR1B1, STK39, XPR1, CIDEA, HADH, APOH, AFP, SNRNP70, BRCA1, CEBPA, UTS2, BCL11A, GPN1, PCSK9, CCR2, SPTBN5, GYS1, EPHX2,
SIK3, CALR, MARCKS, DECR1, BCL2A1, HNF1A, FABP2, ARID4B, GABPA, SLC5A2, MT1B, GALNT2, CPT1B, HAMP, MAPK3, MAPK14, MT-CO2, CELA2A, GDE1, RORB, NR0B2, SNAP25, SFRP5, KCNB1, BCHE,
ABCG2, CD36, GOT2, TNFRSF11A, FNDC5, OSBPL11, CASP1, TMEM18, CGA, MZB1, TMEM258, CTF1, TAS2R13, ABCC2, SUCNR1, GDF15, ABCB11, TM7SF2, MAPK8, NANS, CCL22, SPC25, GSR, SLC6A4, NAAA,
ROR1, GAS6, SYT1, RGS2, F2RL1, TLE5, CST7, SCLY, ADAM11, SSRP1, GLP1R, KLRG1, DMD, PLCG1, MAP2K2, RFC2, OSBP, IDE, STAP2, SLC6A8, CIITA, AMH, ADRB3, PYY, MC4R,
WFS1, KSR2, LIMK2, APLNR, RAB3D, FAM3B, NOS3, ATG7, HDAC11, LPL, ALDH1A2, CAMK2N1, INS, MUSK, ASIC2, KITLG, SGK1, MAP6, PDGFRB, KRT18, CYP11B2, APOA5, TBX5, KIDINS220, SQSTM1,
HDAC7, ROCK2, DUSP9, SERPINB2, NR1H3, AZGP1, NEDD4L, TNFRSF1B, PGR, SERPINA6, SIRT3, GRAP2, KAT2B, GSTM1, IL22, TXN, CAV1, SELENBP1, TCF7L2, LRP6, TH, SYP, MSH2, PITX3, CRTC2,
HECTD4, BGLAP, PCK1, MTOR, IL6ST, ARHGEF3, GSTO1, GLS2, SPNS1, IFNA1, SLC6A2, DPP4, AGA, RNF10, MMP9, ALOX5, FRMD6, LRPAP1, CAD, PRKAB1, TMBIM4, GPER1, ADRA1A, PLD2, SYVN1,
APOA4, CD40LG, TBL1Y, CRY2, UBL5, ZBTB7C, CTNNA3, LEPR, PER2, SNAI1, EIF2AK3, PTPRN2, MARK1, NUCB2, POC1A, SLC17A5, CFLAR, PHF2, NR3C1, SIRT7, HBA1, DBNL, SLC16A1, PDX1, GBA1,
SMAD7, F11R, ACE, HSP90B1, AMPD1, CCL4, CADM1, BRAF, BCAR3, HMGA1, IL15, AGT, GHSR, LIPE, FBN1, CFL1, CLEC16A, PTCD1, IL37, LCAT, LRP2, TRIM13, AKR1C3, DAG1, ANPEP,
ANGPTL4, PSAT1, CYP19A1, ACTN3, CHEK2, RALYL, CAVIN3, CTSS, TRPC6, AHI1, CCN1, CCDC63, PIK3R2, ZPR1, LRP5, MCPH1, NRG4, SLC30A10, CTLA4, LPA, NOX4, ELK3, SLC33A1, NCOA2, FFAR4,
ANGPTL6, ADRB2, UGGT1, MBOAT7, MTTP, CAPN5, PRL, SCAP, SREBF1, CD5L, NOD2, HHEX, CSF2, SDC3, TAC1, HSP90AA1, GCA, GNPDA2, XBP1, NPY, GCG, HSPB2, IGFBP3, TNF, HTR2A,
ALDH2, CD69, CLOCK, FGF19, SLC30A8, PLIN4, APOC3, ATF3, FOXC2, BTK, ATP2A2, CBLL2, CAT, ACSM1, APOBEC1, TFE3, CTNNB1, IL7, DIO2, APOC4, TFAP2B, CLN3, PPIF, PIK3R1, CYBB,
LANCL2, IGF1, APOA2, PTGES2, ICAM1, IL13, AVP, NBR1, QRFP, GOT1, PRKAA2, VDR, GCKR, TGFBR2, SLC2A1, HDAC3, AKT2, FGFBP3, MYL2, ADRA2B, CETP, SERPINA1, CCL5, PLAG1, REN,
MARCHF1, BCL7B, LDLR, PARP1, ZGLP1, PLA2G7, SLC35D3, IGF2R, TGFB2, PTCH1, KLF7, UCP3, CCHCR1, NRP1, IRX3, SLC5A1, ZNF410, NLRX1, ST3GAL4, WDR48, CRH, CHDH, AGRP, CLU, CCT4,
NLRP12, PRDX5, KCNJ11, INSR, SLC35A2, GCK, PTPN2, ARPC3, RBM45, BCL2, TNFSF12, GPRC6A, GHRL, PLA2G2A, SPINK4, SIRT1, RNASEL, SMAD4, TUB, LTC4S, CIDEC, ENO2, UGT1A7, CD59, MKKS,
GGTLC3, MSC, GUCA2A, CFTR, CRP, SPX, MFRP, OGA, NR4A1, CD34, PTX3, PNPLA2, RXRA, DDX5, ETV3, FTO, PREB, RAPSN, TPH2, TOB1, EPO, UCP2, NPC1, JPH3, TRAP,
SOST, HSPA4, PPP4R3B, SELE, ARTN, KLF14, APOB, IL18, SLC27A4, ACSL4, MCL1, SOD2, STK11, ATF6, MMP2, SELENOP, NEIL1, INSIG2, SLC39A13, TPO, PRKAA1, WWOX, SALL1, TRPM8, ABCB6,
PCSK1, CD40, RORA, ARHGEF7, HTR2C, SAA1, TNS2, MROH2A, IL6, TBL1X, CLDN10, CSF3, VEGFA, IGF2, IFI30, RNASE1, THBS1, SGSM3, FADS2, GPT, CEBPD, AQP7, APRT, TBC1D9, RBP4,
CXCL8, ABCG8, TLR2, CBFA2T2, SLC2A2, P2RX4, NRIP1, ENAH, SOD1, IL27, IL17D, NMUR2, KLK3, OSBPL10, UGT1A8, CCL4L2, DBP, PKD1, FAS, FOXO1, LCN2, NME7, MUL1, PDZK1, BMAL1,
CCR5, TM6SF2, DDR2, F9, CCL2, H6PD, PLIN1, MMP8, KMT2A, IGFBP6, TBL1XR1, ATM, RETN, SELP, FABP4, BUD13, PROX1, CNBP, APOC1, CES1, C3, SPP1, COX4I1, LIPG, TNFSF12-TNFSF13,
CYP4F2, ZBED3, CCDC6, C1QTNF5, GADD45G, DHX16, LGALS2, SLC4A4, SLC27A5, TRIM72, IL17A, CCND2, ARL15, ITGAX, CXCR4, LIPA, RAC2, FABP3, PPARGC1A, MGLL, MPO, NR1H4, WIPF1, NPY5R, SIRT2,
MOK, FKBP5, HBEGF, SCNN1A, ACTB, GSK3B, PPP1R12C, CTCF, CD163, IFNG, GNA12, LSM3, SIK1, FGF23, KRT16, SLC6A15, ALOX5AP, TSPAN31, CAPN10, ACOX1, HOXA5, AFM, LTA, NPPA, SPG7,
GIPR, USF1, MC3R, FOXA2, TGFB3, FAIM2, CPT2, TRPC1, CP, FLNA, DYM, MRC1, CDKAL1, PPARD, MAPK11, MME, RAI1, PCK2, CCR4, KLKB1, PTH, MYO10, TFR2, ALDOA, METTL2B,
GFAP, RIPK2, FKBP4, IL25, EHMT1, CNR1, EPHB1, UGT1A1, MLH1, COLEC12, RYR2, APOL1, TRIB1, OLR1, DYRK1B, HSD11B1, PDHA1, IL23A, BRINP3, LOXL2, ABCA1, GNB3, TSLP, BDNF, SERPINE1,
TRIM37, ATP6AP2, NR1I2, TGFB1, KCP, ZNF512, COL5A2, CX3CR1, GRK2, IGF2BP2, HP, LCT, ACAD8, APOA1, RELA, PTGDS, VIP, IAPP, PIK3CG, ALB, VIPR2, BDKRB2, MTMR9, WDHD1, VTN,
PAX6, PON1, CYP2R1, GSTK1, ACSM3, UMOD, KCNQ1, NPY1R, VCAM1, COX5A, MTM1, CYP2C19, JAK2, PARL, PIK3CD, GNAT3, P2RY1, FGF21, MEPE, ACSM2A, RIN2, CHAF1A, HFE, AIP, CENPX,
TTR, CYP21A2, RDH5, PLCB4, GH1, IGFBP1, HMGB1, SLCO1A2, SCARB1, OGG1, GCGR, XDH, ENTPD1, PRKN, HSPB1, MTRR, SELENOS, LECT2, PROK2, PDK4, PPARG, DRD2, IGFBP5, SP6, PLG,
ARSA, FBN2, SH2B1, TIMP2
